Organism: Mus musculus
Source: DIANA-TarBase v9

Targets supported by HITS-CLIP (1):
Vps54

microRNA: mmu-miR-12189-3p
